GO term: histone H2AQ104 methyltransferase activity
Species: Saccharomyces cerevisiae S288C
Database: Gene Ontology annotations
Description: Catalysis of the reaction: L-glutamine(104)-[histone H2A] + S-adenosyl-L-methionine = N(5)-methyl-L-glutamine(104)-[histone H2A] + S-adenosyl-L-homocysteine + H+. Note that this corresponds to Q105 in yeast.
Identifier: GO:1990259
Synonyms: histone glutamine methylase activity; histone glutamine methyltransferase activity; histone-glutamine methyltransferase activity; histone-glutamine N-methyltransferase activity
Parent terms: is a protein-glutamine N-methyltransferase activity; is a histone H2A methyltransferase activity
Aspect: molecular function
Evidence codes: IBA biological aspect of ancestor; IDA direct assay; IMP mutant phenotype

Genes annotated directly (2):
- NOP1 (rRNA methyltransferase NOP1): enables, IDA PMID:24352239; IMP PMID:24352239; IBA
- YMR265C (uncharacterized protein): enables, IBA
